ETFDH (Homo sapiens): relations recorded in curated interaction databases

ETFDH interacts with APP (BioGRID) [PMID 31536960]; BCKDHB (BioGRID) [PMID 31536960]; CANX (BioGRID) [PMID 31536960]; COQ9 (BioGRID) [PMID 27499296]; GCDH (IntAct) [PMID 31491587]; GSC2 (IntAct/BioGRID) [PMID 32296183]; HBB (BioGRID) [PMID 33961781]; HSD17B10 (BioGRID) [PMID 22496890]; KRTAP11-1 (IntAct/BioGRID) [PMID 32296183]; KRTAP13-2 (IntAct/BioGRID) [PMID 32296183]; LRPPRC (BioGRID) [PMID 31536960]; MOV10 (BioGRID) [PMID 22658674]; MYH7B (IntAct/BioGRID) [PMID 32296183]; NXF1 (BioGRID) [PMID 22658674]; OTX1 (IntAct/BioGRID) [PMID 32296183]; TPP1 (BioGRID) [PMID 31536960]; TRIM67 (BioGRID) [PMID 36215168]; TRIM69 (IntAct/BioGRID) [PMID 32296183]; VCP (BioGRID) [PMID 31536960]; ZNF581 (IntAct/BioGRID) [PMID 32296183].